Organism: Homo sapiens
Source: miEAA, NPInter mature

microRNAs (45):
hsa-miR-101-3p hsa-miR-10a-3p hsa-miR-10b-3p hsa-miR-1271-5p hsa-miR-1278 hsa-miR-1279 hsa-miR-1304-5p hsa-miR-1323 hsa-miR-147a hsa-miR-182-3p hsa-miR-2278 hsa-miR-24-2-5p hsa-miR-27b-3p hsa-miR-302a-3p hsa-miR-302b-3p hsa-miR-302c-3p hsa-miR-302d-3p hsa-miR-302e hsa-miR-3123 hsa-miR-3147 hsa-miR-3148 hsa-miR-3152-3p hsa-miR-3168 hsa-miR-3202 hsa-miR-339-3p
hsa-miR-372-3p hsa-miR-373-3p hsa-miR-449c-3p hsa-miR-494-3p hsa-miR-495-3p hsa-miR-520a-3p hsa-miR-520b-3p hsa-miR-520c-3p hsa-miR-520d-3p hsa-miR-520e-3p hsa-miR-520f-3p hsa-miR-539-5p hsa-miR-545-3p hsa-miR-548o-3p hsa-miR-548v hsa-miR-588 hsa-miR-593-3p hsa-miR-633 hsa-miR-877-3p hsa-miR-96-3p

microRNA set: TMEM19
